Disease: glioblastoma proneural subtype
Species: Rattus norvegicus
Database: Rat Genome Database disease ontology annotations
Description: A glioblastoma that is characterized by IDH1 and p53 mutations and Platelet Derived Growth Factor A amplification.
Identifier: DOID:0050804
Parent terms: is a glioblastoma
Evidence codes: ISO sequence orthology

Genes annotated directly (1):
- Rb1 (RB transcriptional corepressor 1): ISO PMID:22157621
